microRNA set: determination of left/right symmetry
Species: Homo sapiens
Database: miEAA, miRPathDB GO Biological process mature

microRNAs (3):
hsa-miR-200a-3p, hsa-miR-101-3p, hsa-miR-18a-5p
